cataract 19 multiple types
Homo sapiens, GenCC gene-disease validity submissions

Identifier: MONDO:0014111

Genes (1):
- LIM2 (lens intrinsic membrane protein 2): limited (autosomal recessive, Ambry Genetics); strong (autosomal recessive, Labcorp Genetics (formerly Invitae)) PMID:9238094 PMID:10851259; definitive (autosomal recessive, G2P) PMID:11917274 PMID:18596884; strong (autosomal dominant, PanelApp Australia) PMID:11917274 PMID:18596884; 1 more
